hydroquinone:oxygen oxidoreductase activity
Aspergillus nidulans FGSC A4, Gene Ontology annotations

Catalysis of the reaction: 4 hydroquinone + O2 = 4 benzosemiquinone + 4 H2O.

Identifier: GO:0052716
Synonyms: p-diphenol:oxygen oxidoreductase activity
Parent terms: is a oxidoreductase activity, acting on diphenols and related substances as donors, oxygen as acceptor
Aspect: molecular function
Evidence codes: IDA direct assay; IEA electronic annotation; IMP mutant phenotype; ISS sequence or structural similarity

Genes annotated directly (7):
- ANIA_00878 (protein lccD): enables, IDA PMID:16820501; IEA; ISS PMID:16820501
- ANIA_00901 (protein tilA): enables, IDA PMID:11377869; IEA; ISS PMID:11377869
- ANIA_05397 (laccase lccC): enables, IDA PMID:16820501; IEA; ISS PMID:16820501
- ANIA_06830 (protein lccA): enables, ISS PMID:16820501
- ANIA_09170 (laccase lccB): enables, IDA PMID:16820501; ISS PMID:16820501
- wA: enables, IMP PMID:7050088
- yA (laccase yA): enables, IDA PMID:4624671; IDA PMID:7000747; IMP PMID:4624671; IEA; 1 more
